# negative regulation of extracellular matrix disassembly

Organism: Drosophila melanogaster
Source: Gene Ontology annotations
Aspect: biological process
Evidence codes: IMP mutant phenotype

Any process that decreases the rate, frequency or extent of extracellular matrix disassembly. Extracellular matrix disassembly is a process that results in the breakdown of the extracellular matrix.

Genes annotated directly (1):
- obst-A (obstructor-A): involved in, IMP PMID:22544743

Identifier: GO:0010716
Synonyms: down regulation of extracellular matrix disassembly; down-regulation of extracellular matrix disassembly; downregulation of extracellular matrix disassembly; negative regulation of extracellular matrix breakdown; negative regulation of extracellular matrix degradation
Parent terms: is a regulation of extracellular matrix disassembly; is a negative regulation of extracellular matrix organization
Regulates: negatively regulates extracellular matrix disassembly
